Organism: Homo sapiens
Source: Harmonizome dataset GeneRIF Biological Term Annotations
Set type: biological term
Association: gene-biological term associations from literature-supported statements describing functions of genes
Measurement: association by literature curation

Genes (26):
TRIM5, ITGAM, CCNT1, BST2, EIF2AK2, CD28, NR1I2, CBFB, TLR3, TNFSF4, MX2, CYP2B6, IGH, TLR4, APOBEC3G, CYP3A4, TREX1, APOBEC3H, CXCR4, APOBEC3F, CD209, TRIM22, DEFA5, SAMHD1, CCR5,
CUL5

Gene set: antihiv
